Organism: Dictyostelium discoideum
Source: Gene Ontology annotations
Aspect: biological process
Evidence codes: IEA electronic annotation

Genes annotated directly (1):
- etfb (electron transfer flavoprotein beta subunit): involved in, IEA

Further genes annotated to more specific terms (102):
DDB_G0275669 DDB_G0283293 DDB_G0274339 DDB_G0269756 aslA-1 DDB_G0267600 pccB gabT kmo hibA DDB_G0279015 hpd DDB_G0286669 hmgL DDB_G0285519 aatA glud2 gcvH3 aass DDB_G0271340 tdo fah hpdl-1 gcvP mmsdh
hal gnpda1 pah DDB_G0277477 DDB_G0293354 srr hibch ivdA mccB DDB_G0276245 auh DDB_G0270806 hpdl-2 DDB_G0285899 hgd bcaA gadB DDB_G0274585 DDB_G0270990 agxt kynu acmsd uroc1 DDB_G0287741 DDB_G0287281
sds DDB_G0271866 glud1 DDB_G0276065 mfeB acoA acadsb bkdA DDB_G0277245 abcD1 DDB_G0282341 DDB_G0289993 DDB_G0293542 DDB_G0282495 mai oatA echs1 gcvH2 gadA ech1 abhd gcvT qprt abcD2 haao
acad8 etfa abcD3 DDB_G0287555 dtd DDB_G0280767 DDB_G0271730 DDB_G0283413 gcvH4 tat ddo-1 gcdh mccA mfeA DDB_G0288735 DDB_G0290557 gcvH1 bkdB prpD ddo-2 amdhd1 DDB_G0267598 DDB_G0287771 DDB_G0292402 DDB_G0289147
lpd gcvH5

GO term: carboxylic acid catabolic process
The chemical reactions and pathways resulting in the breakdown of carboxylic acids, any organic acid containing one or more carboxyl (-COOH) groups.
Identifier: GO:0046395
Synonyms: carboxylic acid breakdown; carboxylic acid catabolism; carboxylic acid degradation
Parent terms: is a carboxylic acid metabolic process; is a small molecule catabolic process
Child terms with annotated genes: sulfur amino acid catabolic process (1); aromatic amino acid catabolic process (17); branched-chain amino acid catabolic process (18); N-acetylneuraminate catabolic process (1); dicarboxylic acid catabolic process (7); monocarboxylic acid catabolic process (40); proteinogenic amino acid catabolic process (55); non-proteinogenic amino acid catabolic process (6)
